# DBP (D-box binding PAR bZIP transcription factor)

Organism: Homo sapiens
Source: ChEA3, GTEx co-expression library
Content: the 300 genes whose expression follows the factor's most closely across GTEx samples

Co-expressed genes (300):
TEF, KIFC2, RNF187, CIART, PPFIA3, B3GNT4, VPS26B, CSTPP1, ANO8, NR1D1, FBXO44, PAK6, FAM234B, C1orf35, PER3, RAB40C, ARHGEF4, CAMKK1, PLCH2, ZNF385A, FSTL4, EPHB1, PHYHIP, CCSAP, TSLIG3C,
NSG1, HRAS, IGSF8, OTUB1, PYDC1, C2CD2L, DCTN3, ELMOD1, GPR12, PDZD7, CLSTN1, FBXW7, WDR47, PLEKHG5, ACTL6B, NR1D2, GOLGA7B, ACAP3, EPHB6, FAM171A2, PRRT3, LMTK3, ASPHD2, MLF2, ULK3,
RHBDL1, CALCOCO2, BCL11A, ARK2C, VAMP2, ABHD14A, PRRT1, SLC16A14, EFNA3, FNDC10, ATP2B3, SPTBN2, SH3GLB2, FOXRED2, EHMT2, SRGAP3, LZTS3, CA11, KNDC1, ELOVL4, GPR143, CARMIL3, VPS53, SEZ6, LRSAM1,
STMN3, ACOT9, JPH4, LRP4, TNPO2, PRKAA1, AGAP3, BCL7A, C20orf203, PIK3R2, PRKCZ, C1QTNF4, RIPPLY2, TMEM25, BEX2, SEPTIN5, WNT3, PPP2R2C, BCL11B, CELSR2, TNIP2, PCNX2, PRXL2C, CAMK1D, KCNQ2,
OLFM2, CACNB4, CAMK2B, ASIC1, REPS1, TTBK1, GRIPAP1, ADGRL1, RALGDS, DLG4, CRTC1, CEND1, SLC35F3, CACNA1B, SOX21, TNK2, PTPRA, PAFAH1B3, SCN2B, CRY2, ATP6V0A1, CLVS1, FRRS1L, SLC12A5, DGCR2,
FBXO27, STX1B, KCTD1, SPTBN4, HPS4, TMEM240, DLG2, FNDC3B, ATP2B2, BNIP2, ATP6V0E2, RGS7, NDRG4, RALYL, EXPH5, NYAP1, KIAA0319, CELF5, PDZD4, TFAP2E, GRIN1, AGAP2, GABBR1, RTN4R, PRR36,
SYNGR1, LINC01284, CPLX1, ASTN1, SAMD14, ZNF517, CPT1C, ADD2, CASKIN1, CACNA1I, MYT1L, CCDC106, ADGRB3, FAM131A, PAK5, RUNDC3B, PITHD1, GPR158, PRMT8, PLA2G4B, NAT14, SYT3, RUNDC3A, VANGL2, MAPRE3,
MAPK8IP2, FGFR3, ST8SIA3, IQSEC2, FAM114A2, APC2, FABP7, PPP2R5B, GDAP1L1, TSPAN5, SALL2, CELF4, SCAMP5, CCER2, SLC68A1, BRINP1, GDI1, NXPH4, REEP2, SNHG28, MLST8, WBP2, AP3B2, NAPA, DENND6B,
HTR5A-AS1, HRH3, GPR158-AS1, SPOCK2, LIN7B, HS3ST6, EIPR1, FAM117B, THRA, AMER3, BZW1, BMP7, BRF1, CALN1, LATS2, TERF2IP, HCN3, MAPT, WNT4, ZNF273, ATP6V0C, USF2, BSN, PIANP, RIN1,
ACSL6, IL13RA1, KCTD8, RASGRP1, SPTAN1, MAPK8IP3, PURG, CDIP1, XRN2, TMED5, LRRC4B, ABHD8, PPP1R37, TMEM59L, TRIM46, MTA3, LGI1, B4GALNT4, KIAA0513, CDK5, NEBL-AS1, PARP2, DLX5, CRMP1, KCNJ9,
TULP4, LHFPL4, PCLO, DEAF1, EFR3B, TRIM9, CIAO3, CD63, CNKSR2, RIMS2, CDH22, PAK2, UNC80, TSPAN7, RIT2, GLB1L3, TMEM229B, CHRNB2, SV2A, DLGAP3, ZIM2-AS1, RBM7, CPNE6, TECR, PPIP5K1,
TGFBR2, TOLLIP, KRT222, NUDCD3, RNF208, DNM1, CYP20A1, ATP1B2, SOX21-AS1, PODXL2, CACNG7, RGS12, NDST3, SNAP23, DGCR5, FAIM2, TSPYL1, R3HDM2, PHLPP1, KCNT1, FAM182A, ELAVL3, APBA2, ABHD17A, GNAO1
